Phenotype: embryonic/larval posterior spiracle
Species: Drosophila melanogaster
Database: FlyBase phenotype annotations (phenotypic class, or the anatomical structure affected)
Description: The main spiracle of the larva on the dorsal side of the eight (last) abdominal segment. During the first larval instar it is the only functional spiracle of the larva. A bilateral pair of these spiracles is housed in a bilateral pair of integumentary specializations - the stigmatophores. Each consists of a plate containing the spiracular openings. These connect to a spiracular chamber which in turn connects to the posterior end of the dorsal trunk. In the second instar there are three ovoid openings on the stigmatic plate and four alternating tufts of slightly branched hairs. In the third instar, the spiracles are somewhat larger and the hairs more markedly branched.
Identifier: FBbt:00000424
Synonyms: larval posterior spiracle
Parent terms: is a embryonic/larval spiracle; part of stigmatophore
Child terms with annotated genes: spiracular chamber (83); spiracular plate (3)

Genes whose perturbation gives this phenotype (26):
- Abd-B (Abdominal B): Abd-B<iab8-rv10> (embryonic stage) PMID:3678820; Abd-B<hsm> (ectopic) PMID:9654029; Abd-B<M3> (embryonic stage) PMID:8555109; 24 more
- Btk (Bruton tyrosine kinase): Btk<k00206> PMID:11014822
- cic (capicua): cic<ΔC2.Tag:HA> PMID:17255944
- dome (domeless): dome<G0441> PMID:11825879; dome<G0441> PMID:11696329; dome<G0217> (germline clone) PMID:11696329; 5 more
- dsb (debris buster): dsb<ko> (larval stage) PMID:28821389
- Egfr (Epidermal growth factor receptor): Egfr<f2> PMID:15930099
- enc (encore): enc<R17> (maternal effect) PMID:9428416
- fand (fandango): fand<k04221> PMID:9927461
- fs(2)mel3 (female sterile (2) maternal effect lethal 3): fs(2)mel3<3> (maternal effect)
- fs(2)mel7 (female sterile (2) maternal effect lethal 7): fs(2)mel7<1> (embryonic stage, maternal effect)
- ftz-f1 (ftz transcription factor 1): ftz-f1<hs.PM> (heat sensitive) PMID:11060234
- gbb (glass bottom boat): gbb<2> PMID:10353905; gbb<3> PMID:10353905; gbb<1> PMID:10353905
- hh (hedgehog): hh<21> PMID:15930099
- hkb (huckebein): hkb<1> PMID:8812058; hkb<62> PMID:8812058
- L (Lobe): L<P3> PMID:32641295; L<gR1> PMID:32641295
- lin (lines): lin<G1> PMID:9477325; lin<2> PMID:28306126
- Mmp1 (Matrix metalloproteinase 1): Mmp1<2> PMID:12530966; Mmp1<k04809> PMID:12530966; Mmp1<unspecified> PMID:12530966
- mod (modulo): mod<L6> PMID:7813788; mod<L8> PMID:7813788
- Rho1 (Rho1): Rho1<E3.10> PMID:10880486
- salm (spalt major): salm<1> (embryonic stage) PMID:8555109
- scw (screw): scw<E2> PMID:7705627
- Stat92E (Signal-transducer and activator of transcription protein at 92E): Stat92E<06346> PMID:11696329
- tll (tailless): tll<1> (embryonic stage)
- tor (torso): tor<1> (embryonic stage)
- tyn (trynity): tyn<2> (larval stage) PMID:30576352; tyn<1> (larval stage) PMID:30576352; tyn<1> (late embryonic stage) PMID:30576352; 1 more
- wg (wingless): wg<l-17> PMID:15930099

Further genes annotated to more specific terms (71):
- 14-3-3zeta (14-3-3zeta)
- 3R-66-38 (3R-66-38)
- Abd-B::Dfd
- ali (alice)
- bcd (bicoid)
- cact (cactus)
- crb (crumbs)
- CrebA (Cyclic-AMP response element binding protein A)
- ct (cut)
- cv-c (crossveinless c)
- cype (cyclope)
- Delta (delta)
- didum (dilute class unconventional myosin)
- dl (dorsal)
- dos (daughter of sevenless)
- dpp (decapentaplegic)
- dsh (dishevelled)
- ea (easter)
- ebi (ebi)
- emc (extra macrochaetae)
- ems (empty spiracles)
- fs(1)K10 (female sterile (1) K10)
- gd (gastrulation-defective)
- gl(1)170-20 (gl(1)170-20)
- gl(2L)210-31 (gl(2L)210-31)
- gl(2L)266-11 (gl(2L)266-11)
- grn (grain)
- hb (hunchback)
- hop (hopscotch)
- KdelR (KDEL receptor)
- l(2)gl (lethal (2) giant larvae)
- lilli (lilliputian)
- Med (Medea)
- Myd88 (Myd88)
- nanos (nanos)
- nej (nejire)
- nkd (naked cuticle)
- Nmt (N-myristoyl transferase)
- peb (pebbled)
- phyl (phyllopod)
- pll (pelle)
- Polr2B (RNA polymerase II subunit B)
- psq (pipsqueak)
- Raf (Raf oncogene)
- Ras85D (Ras oncogene at 85D)
- sax (saxophone)
- sel (seele)
- sgg (shaggy)
- Shc (SHC-adaptor protein)
- shn (schnurri)
- sog (short gastrulation)
- sqd (squid)
- Src64B (Src oncogene at 64B)
- tamo (tamo)
- tkv (thickveins)
- trh (trachealess)
- trk (trunk)
- tsl (torso-like)
- ttk (tramtrack)
- ush (u-shaped)
- vri (vrille)
- vvl (ventral veins lacking)
- wek (weckle)
- wol (wollknaeuel)
- X-103-22 (X-103-22)
- X-136-10 (X-136-10)
- X-195-35 (X-195-35)
- X-40-2 (X-40-2)
- X-72-7 (X-72-7)
- X-86-9 (X-86-9)
- zih
